positive regulation of toll-like receptor 9 signaling pathway
Homo sapiens, miEAA, miRPathDB GO Biological process mature

microRNAs (3):
hsa-miR-148b-3p, hsa-miR-21-5p, hsa-miR-34a-5p
